Organism: Homo sapiens
Source: ChEA3 tissue library, retina
Content: genes co-expressed with the factor in samples of this tissue

Co-expressed genes (300):
N4BP2, GPATCH2, ALG10, CAND1, PMS1, WRN, PTBP2, CHD1, ZNF678, FOXN2, LARP1B, RIF1, CCDC138, TAS2R14, ZNF138, BDP1, SASS6, PHF14, ZNF141, RBM12B, SP3, NDUFAF7, ZNF670, ZMYM2, LCORL,
SLC38A9, SUV39H2, NAA35, LCOR, KRIT1, RBBP4, AC007256.5, AC092835.2, RIMKLBP2, TAF1A, MTF2, RAB39A, TPR, ATM, CCT6A2P, THUMPD2, DCAF16, KDM5A, TAS2R19, TRMT11, CCDC150P1, TAS2R15P, ANKRD18EP, CEP295, TAS2R20,
KLHL23, AC006042.8, RANBP2, ERCC6L2, TBL1XR1, CEP85L, ZSCAN23, SPRTN, PSPC1, BEND4, CPSF6, ZNF484, ODR4, ZNF35, TRIM33, RBM27, RP5-966M1.7, TAS2R64P, INTS7, TGS1, PKN2, BMS1P2, CCNT2, WDR33, PHOSPHO2,
DNA2, RP4-777O23.3, MPHOSPH9, KCNA3, CLDN20, TAS2R13, RP11-210N13.1, U2SURP, DHX15, ZNF852, RC3H2, XRCC5, TMEM170B, ANKRD31, TAS2R12P, NSUN3, RNF138P1, MTCL3, NCBP1, TAS2R31, NUP54, GUF1, NUDT19P4, ZNF451, SPAST,
PCDHA3, RP11-723O4.6, NSUN6, DEUP1, PLCL2, INTS8, SLC36A4, RP11-568G11.4, ARL5B, CCNT1, CRYZP1, GPR22, TAS2R18P, RP11-631M21.7, ZNF644, CENPC, AC092881.1, AC125232.1, FAM217A, NT5C3A, PHF20L1, TAS2R46, RP11-573M3.3, LRRC70, NIPBL,
HAUS1P3, KRR1P1, MATR3, ELOCP19, CDH12P2, FANCM, LRRC40, PCDHA8, CNTRL, MTX3, ZFP69, SRP72P2, PCDHA5, RP11-263K4.1, BLOC1S5, RP11-30L15.4, PDS5A, PRPF40A, YTHDC2, AURKAP1, NAA16, STX19, RP4-814D15.1, HADHAP1, PBRM1,
TADA1, SKIL, RP5-916O11.3, C10orf105, RP11-378J18.6, HNRNPRP1, OXNAD1, TASOR2, TGFBR1, THAP9, PAPOLG, DHX9, FASTKD1, RP11-576C12.1, TTC21B, FAM185A, ANKRD26, SMARCAD1, TATDN2P2, ANGPTL3, DDX18P5, WDR75, AC073410.1, EGLN3P1, PTP4A2P2,
KIAA1586, RIPPLY2, AKT3, KBTBD6, TAF13P2, ITGB3BP, ZSCAN12, OSGEPL1, KRT18P63, RP11-508N12.3, RP11-216N14.7, RP3-509L4.3, POGLUT2P1, BICD1, RP11-974F13.5, FARP2, RP11-74E24.2, DYNLT2, SMU1, FABP7P1, GUSBP9, MON2, NVL, CEP83, GPR19,
CDKAL1, RP11-367O10.1, GAPDHP42, SNAPC3, GUCY1A2, SACS, TAS2R63P, ZRANB3, BCLAF1, NR2C2, NUP160, NUP58, PHB1P4, FUBP1, PRIM1, CD207, GCFC2, UBR5, RP11-673D15.8, ACVR2B, OPA1, NUP133, RASA1, TAS2R50, IQCB1,
QSER1, TCERG1, FCF1P5, GUSBP3, ETNK1, RC3H1, RP11-673D15.7, NHLRC2, ZNF197, AC011290.5, RP11-484D2.3, NUP153, RP11-416A17.1, RP11-313C15.2, NEMF, AC002429.4, ENPP7P4, PIBF1, HLTF, RP11-351O1.4, TUBA5P, RP11-474L11.5, PP2D1, SLC35E2A, AKR7A2P1,
CHCHD4P5, PPP4R2, TAS2R10, RFX3, RP11-278C7.1, BRD7P4, RP11-312B8.2, RP11-500K19.2, KIAA1958, BTG1P1, BTAF1, AC073052.1, RPS2P41, ENAH, PRPF18, RP11-586E1.1, CEP290, RP11-213G2.3, MDN1, RBM22P4, PUM1, LONRF1, PHIP, RP11-15K19.2, PCF11,
PRELID1P3, RP11-777F6.3, CREB1, NECAP1P2, RP11-491H9.4, RP11-506H20.2, MSH2, CCNJ, CENPP, PCDHA2, SPDYA, AP004290.1, PRORSD1P, RP3-476K8.4, STXBP5L, RPL12P31, EMSY, SRSF12, DIP2B, PNPT1P1, ZBTB10, ZNF718, GTF2H2C, LRP6, RP11-366M4.11

Transcription factor: NFXL1 (nuclear transcription factor, X-box binding like 1)
